Organism: Drosophila melanogaster
Source: FlyBase phenotype annotations (phenotypic class, or the anatomical structure affected)

Genes whose perturbation gives this phenotype (1):
- exd (extradenticle): exd<EM5> PMID:8582279; exd<1> PMID:8582279

Further genes annotated to more specific terms (14):
smo, Pka-C1, dsx, chico, Poxn, en, bi, ix, hh, Abd-B, cos, thvd, wg, dpp

Phenotype: adult abdominal segment 9
Any abdominal segment 9 of the adult.
Identifier: FBbt:00003033
Parent terms: is a abdominal segment 9; is a adult terminal segment; part of adult telson
Child terms with annotated genes: epandrium (12); hypandrium (6)
